Set: tripeptide transmembrane transporter activity
Species: Homo sapiens
Database: Harmonizome dataset GO Molecular Function Annotations 2025
Link: http://amigo.geneontology.org/amigo/term/GO:0042937
Set type: molecular function
Association: gene-molecular function associations from curated gene annotations
Measurement: association by literature curation

Genes (9):
ABCC1 ABCC4 ABCC5 GJA1 SLC13A3 SLC15A1 SLC15A2 SLC25A39 SLC25A40
